GO term: positive regulation of reticulophagy
Species: Candida albicans SC5314
Database: Gene Ontology annotations
Description: Any process that increases the frequency, rate or extent of reticulophagy.
Identifier: GO:0140501
Synonyms: positive regulation of autophagy of the endoplasmic reticulum; positive regulation of autophagy of the ER; positive regulation of endoplasmic reticulum autophagy; positive regulation of ER autophagy; positive regulation of ER-phagy
Parent terms: is a positive regulation of macroautophagy; is a regulation of reticulophagy
Regulates: positively regulates reticulophagy
Aspect: biological process
Evidence codes: IEA electronic annotation

Genes annotated directly (1):
- IRE1 (bifunctional endoribonuclease/protein kinase): acts upstream of or within, IEA
